# immunodeficiency 42

Organism: Xenopus tropicalis
Source: Alliance of Genome Resources disease annotations
Evidence codes: IEA electronic annotation

A primary immunodeficiency disease characterized by onset in infancy of increased susceptibility to mycobacterial and candidal infections that has material basis in homozygous or compound heterozygous mutation in the RORC gene on chromosome 1q21.3.

Associated genes (1):
- rorc (RAR related orphan receptor C): implicated via orthology, IEA based on RORC (Hsa)

Identifier: DOID:0111940
Synonyms: autosomal recessive mendelian susceptibility to mycobacterial diseases due to complete RORgamma receptor deficiency; autosomal recessive MSMD due to complete RORgamma receptor defiency; autosomal recessive primary immunodeficiency due to RORC mutation; IMD42
Parent terms: is a autosomal recessive disease; is a primary immunodeficiency disease
